MYO3A (Homo sapiens): relations recorded in curated interaction databases

MYO3A interacts with ANLN (BioGRID) [PMID 31586073]; CALM1 (BioGRID) [PMID 33961781]; CALM2 (BioGRID) [PMID 33961781]; CALM3 (BioGRID) [PMID 33961781]; CANX (IntAct/BioGRID) [PMID 30021884]; FTL (BioGRID) [PMID 33961781]; MCM2 (BioGRID) [PMID 25963833]; MORN4 (IntAct) [PMID 25822849]; MYL12B (BioGRID) [PMID 33961781]; MYZAP (IntAct/BioGRID/HPRD) [PMID 16169070]; POLR2M (IntAct/BioGRID/HPRD) [PMID 16169070]; TGFBR1 (BIND/HPRD) [PMID 15761153]; TNNC1 (BioGRID) [PMID 33961781]; USP7 (BioGRID) [PMID 25925205].